# Rhobtb1

Organism: Mus musculus
Source: miEAA, miRTarBase mature

microRNAs (15):
- mmu-miR-466q
- mmu-miR-466h-5p
- mmu-miR-1192
- mmu-miR-3472
- mmu-miR-129-2-3p
- mmu-miR-129-1-3p
- mmu-miR-466n-5p
- mmu-miR-495-3p
- mmu-miR-466m-5p
- mmu-miR-466j
- mmu-miR-466l-5p
- mmu-miR-466k
- mmu-miR-466d-5p
- mmu-miR-669m-5p
- mmu-miR-466i-5p
